GO term: receptor recycling
Species: Macaca mulatta
Database: Gene Ontology annotations
Description: The process that results in the return of receptor molecules to an active state and an active cellular location after they have been stimulated by a ligand. An active state is when the receptor is ready to receive a signal.
Identifier: GO:0001881
Parent terms: is a receptor metabolic process
Child terms with annotated genes: protein import into peroxisome matrix, receptor recycling (7); insulin receptor recycling (2)
Aspect: biological process
Evidence codes: IBA biological aspect of ancestor; IEA electronic annotation

Genes annotated directly: involved in, IBA (5):
C6H5orf47, CALY, SNX16, SNX17, SNX31

Genes annotated directly: involved in, IEA (6):
ARFGEF2, EHD3, LMTK2, PLEKHA3, PLEKHA8, RAB11B

Genes annotated directly: involved in, IBA; IEA (4):
REP15 SNX27 PHETA2 NSG1

Further genes annotated to more specific terms (9):
PEX10, PEX5, PEX1, PEX6, SORL1, USP9X, PEX2, PEX12, PTPN1
